Compound: MBCQ
Species: Homo sapiens
Database: Probes & Drugs

Targets (5):
- ALDH1A1 (aldehyde dehydrogenase 1 family member A1): biochemical pActivity 4.4
- KMT2A (lysine methyltransferase 2A): biochemical pActivity 4.65
- MEN1 (menin 1): biochemical pActivity 4.65
- PDE5A (phosphodiesterase 5A): biochemical pActivity 7.72
- RORC (RAR related orphan receptor C): biochemical pActivity 5.55
